Organism: Homo sapiens
Source: Probes & Drugs

Targets (4):
- BRD4 (bromodomain containing 4): biochemical pActivity 5.37
- MAPT (microtubule associated protein tau): biochemical pActivity 5.7
- RORC (RAR related orphan receptor C): biochemical pActivity 4.85
- SMN1 (survival of motor neuron 1, telomeric): biochemical pActivity 5.2

Compound: PD181087
